# A375

Organism: Homo sapiens
Source: Harmonizome dataset DepMap CRISPR Gene Dependency
Set type: cell line
Association: gene-cell line associations by sensitivity of cell line to gene knockdown
Measurement: relative cell proliferation

Genes (209):
NEDD4L, SURF2, ITPA, ETV4, AXIN1, NPC1, RAB26, BSCL2, EXO1, PINX1, CCDC85B, LYSET, RBBP7, ZNRF3, MAP2K1, INPP5K, PPP1CC, ELF2, AP2B1, UBE2D2, ETS1, H2AC21, RHNO1, ITCH, NUDCD2,
CFAP410, CHD1, BRAF, TEAD4, USP24, MRPL30, CNBP, CTNNBIP1, SURF4, USP22, BCAR3, MTCH2, ZNF367, UQCC2, TBC1D20, CSKMT, MCAT, TDP2, RAB18, AP2A1, CCNF, SOX10, RAB3GAP1, IFNA21, SPANXB1,
E2F4, HNRNPAB, LIPT1, UQCC1, ZNF446, SNX7, TAGLN2, KIF2A, PPP2R5C, ZWILCH, MAPK1, PTGES3, HCFC1R1, MDM4, KHSRP, C11orf68, MECR, PSIP1, MDC1, SDHAF4, MALSU1, SQSTM1, ITPK1, EGLN1, ZFAND5,
ARL8B, TLCD1, FLCN, PHF13, GNPTAB, SYTL1, TMEM240, CCNT1, CDH2, EIF2A, IDH3B, TBC1D5, XPO7, OXSM, KMT2A, PSME3, ANKRD40, PPM1G, ZFPM2, IWS1, HNRNPR, TFB1M, UQCC3, POLE4, KDM4A,
HMCES, CEP68, MTG1, ZNF98, CIP2A, KAT7, NFU1, HSP90AA1, KHDC4, ZNF124, ZNF69, PROS1, KRT6B, SPG21, PPP2R2A, G3BP1, HK2, KCTD15, LIN37, ELAVL1, SRM, PUS3, GLT8D1, MRPL2, IREB2,
SETD5, WDR62, MRPL44, SYNCRIP, CRK, GCSH, CERS2, EPC2, HEATR3, CDV3, BLID, RETNLB, COQ3, TSC2, HSPA14, TMEM201, SLC16A1, ABHD11, CELA2A, LCMT1, RBFA, C3orf38, TXN2, BCL2L12, MAP1LC3B2,
CEP97, TEAD1, IPMK, TSPAN4, LASP1, PEA15, SPEN, DSCC1, PRAMEF20, COX15, GNPNAT1, ALCAM, OXLD1, TSLIG3B, LOC391003, TMSB4X, MTIF2, SDHAF2, RNASEH2C, CALR, MIDEAS, DDX1, DOT1L, LIG4, PPME1,
MICALL1, RPIA, GTPBP10, CCNG1, SDHAF1, USP14, CACYBP, XPO4, RAB3GAP2, CARS2, KAT14, ACSL3, POLE3, HIKESHI, PGP, OR2T27, ATXN7L3, JADE2, NPC2, DNAJC21, PTRH2, MEN1, PET117, GET4, GTPBP8,
NAA30, GATB, PRADC1, NSD2, KCNIP2, PEF1, NUP35, DIDO1, POTEH

Link: https://depmap.org/portal/cell_line/ACH-000219
